Organism: Homo sapiens
Source: GenCC gene-disease validity submissions

Genes (2):
- ATP8B1 (ATPase phospholipid transporting 8B1): strong (autosomal recessive, Labcorp Genetics (formerly Invitae)) PMID:10850008 PMID:11093741; definitive (autosomal recessive, Laboratory for Molecular Medicine); supportive (autosomal recessive, Orphanet) PMID:20301474; definitive (autosomal recessive, G2P) PMID:5762004 PMID:9500542
- MYO5B (myosin VB): supportive (autosomal recessive, Orphanet) PMID:27532546

Disease: progressive familial intrahepatic cholestasis type 1
Identifier: MONDO:0008892
